# spinocerebellar ataxia 14

Organism: Danio rerio
Source: Alliance of Genome Resources disease annotations
Evidence codes: IEA electronic annotation

An autosomal dominant cerebellar ataxia that is characterized by progressive ataxia, dysarthria and dysphagia, has material basis in mutation in the PRKCG gene.

Associated genes (1):
- prkcg (protein kinase C, gamma): implicated via orthology, IEA based on PRKCG (Hsa), Prkcg (Mmu)

Identifier: DOID:0050964
Synonyms: PRKCG-related condition; PRKCG-RELATED DISORDERS; SCA14; spinocerebellar ataxia type 14
Parent terms: is a autosomal dominant cerebellar ataxia
